pancreatic intraductal papillary-mucinous neoplasm
Homo sapiens, Alliance of Genome Resources disease annotations

A pancreatic cancer that is characterized as a slow-growing epithelial neoplasm with ductal differentiation that arises from the exocrine pancreas and grows mostly within the pancreatic ducts.

Identifier: DOID:7575
Synonyms: IPMN
Parent terms: is a malignant exocrine pancreas neoplasm
Evidence codes: IAGP association of genotype and phenotype; IEP expression pattern

Associated genes (3):
- AKT1 (AKT serine/threonine kinase 1): implicated, IAGP PMID:24132918
- TP53 (tumor protein p53): implicated, IAGP PMID:28930868
- VEGFD (vascular endothelial growth factor D): marker, IEP PMID:21410412
